PITX1 (paired like homeodomain 1)
Homo sapiens, ChEA3 tissue library, heart

Content: genes co-expressed with the factor in samples of this tissue

Co-expressed genes (300):
CCDC74BP1 TTC22 RP11-758I14.3 SH2D7 RSPO2 HOXA13 ATP6V1C2 RP11-356M20.2 CIMIP2A NACA4P DEGS2 MMACHC AC009245.3 B3GNT4 RPL23AP31 TFAP2A RPL23AP57 RP11-290O12.1 MTATP8P1 RSPH9 RNASEK-C17orf49 FSCN3 FOXQ1 CXCL14 HPCA
RPL23AP61 GPR37L1 RP11-341N2.5 MED15P9 GTF2IRD1P1 CATSPERH CAPN12 CNTD1 APOC1P1 RPL37A CLDN10 POU5F1B RPS19 CRH DDTL RPS23 KMO SLC19A1 RPL10AP6 FOXP3 RAD9A P2RX5-TAX1BP3 RPS28 SLC30A8 C1orf56
EIF5AL1 DLX5 NKAIN4 EME1 GS1-309P15.4 P2RY11 BRF2 RPLP1 RPL17-C18orf32 RP11-312J18.5 HPGD GATC S100Z CLUL1 RP11-468E2.2 PABPC3 GS1-393G12.13 CENATAC CTD-2192J16.22 B3GAT2 ERN2 ZBED2 RPL31P11 CLDN22 RPL23AP38
SYCE1L LDLRAD2 CST4 CCDC152 RPL12P13 RP1-296G17.3 CLEC1B RPS27A CMTM7 NEUROD1 ATP12A RPS2P7 TBCA RPS14 GPR87 SNX22 AP000568.2 DOC2A RP11-350G24.2 KLLN RP11-179A10.2 DEFA6 SNRPB2 GPR83 NAP1L1P3
XAGE2 PDZD7 PRICKLE4 EGFL6 SST EGFL8 GCC1 C5orf63 RPL34 CENPW RPL38 RPL36A UNC93A RP11-529J17.3 PFDN4 GSTA3 PDGFA AMZ2P1 CABP7 GRIN3B HMGN1P38 SNRPF DMRT1 PROSER2 RP1-292B18.1
HMGB1P5 S100A14 NUDT17 PSMC1P10 RP11-112J1.1 TXNDC17 RPL21P134 PRAC1 EPSTI1 RP11-38O23.4 RNF39 SYCP3 AL928654.7 FAM133DP TVP23A NECTIN4 RP11-561B11.2 RPS2P55 RPA3 DLX6 NR1I3 LRRC75A FIMP1 DAQB-143M3.10 PLD4
MAGEA3 PCMTD1P7 BEX5 CTSE XCL1 CTB-96E2.2 RP11-804M7.1 RPL37 TRMT112 RPL35A DPP10 CASKIN1 SPAG8 RPL31 DMRTA2 GGACT SEM1 RPS26 TOMM20L RP5-928E24.4 OXGR1 PTRHD1 RP11-367E12.4 SNRPG TREH
EIF2S2P3 SDR16C5 ZNF736P9Y TMEM92 GLCCI1 DPPA3 TNFSF15 MCMDC2 NSA2 NEUROD2 NUCKS1P1 CETN3 RP1-190J20.2 CTD-2062F14.2 HOXD11 HOXD13 COMMD6 GATA3 ZNF428 AGBL5 CAMLG CLVS1 RPS6P22 RP11-1099M24.7 RPL41
SNX6P1 RP11-435I10.4 TMA7 FGF23 TMEM229A GPR62 PCDH11Y RBIS ST13P12 PLAC8 GSTA2 IL18BP NOG XXBAC-BCX105D18.9 CCN6 WNT16 RPL31P63 RPSAP48 TNIP3 RPS3 DLX3 PPT2-EGFL8 NSUN5P2 TPM4P1 PCDHA12
PHYKPL ARSG BOLA2 RPS21 SLC6A15 SLC4A5 TMEM79 SPDYA RP11-315D16.2 CNIH4 LYPD4 NLRP8 SOWAHA SUPT3H HSH2D RPL27A ECEL1P2 RP11-366M4.1 EEF1A1P25 AC133965.1 GJB1 POLR2E CALY TMEM200B PCDHA5
PAGE4 SPATS2L PTCD1 AC005795.1 C1D CD72 SRP14 OR7E35P TMA16 PRSS16 LSM8 RASSF6 TOMM7 SETD6 NODAL CCNI2 FGF20 PHLDA2 SERP1 CYB5A DMRT3 TFPI2 PET100 NCR1 RP11-49K24.6
ARG2 AJAP1 RIMS2 CTC-479C5.12 EIF2S2 ARID3A ANKS1B SNRNP27 KCNK12 CYRIB UBA52 RPS6P12 PCMTD1P2 RPS3AP46 CPN1 CELF4 SUMO2 RPL5P34 MARVELD2 METTL5 AICDA FRG1 XKR6 PIN4 POMP
